Organism: Homo sapiens
Source: Harmonizome dataset Pathway Commons Protein-Protein Interactions
Set type: interacting protein
Association: protein-protein associations from low-throughput or high-throughput protein-protein interaction data
Measurement: association by data aggregation

Genes (26):
- ALG13 (ALG13 UDP-N-acetylglucosaminyltransferase subunit)
- C1orf94 (chromosome 1 open reading frame 94)
- CDX4 (caudal type homeobox 4)
- DVL3 (dishevelled segment polarity protein 3)
- EGR1 (early growth response 1)
- HGS (hepatocyte growth factor-regulated tyrosine kinase substrate)
- IPO13 (importin 13)
- LZTS2 (leucine zipper tumor suppressor 2)
- MAGED1 (MAGE family member D1)
- MGAT5B (alpha-1,6-mannosylglycoprotein 6-beta-N-acetylglucosaminyltransferase B)
- NEUROD1 (neuronal differentiation 1)
- NR5A1 (nuclear receptor subfamily 5 group A member 1)
- PLSCR1 (phospholipid scramblase 1)
- POU1F1 (POU class 1 homeobox 1)
- PRR20E (proline rich 20E)
- RBPMS (RNA binding protein, mRNA processing factor)
- RECQL (RecQ like helicase)
- RFX6 (regulatory factor X6)
- RHOXF2 (Rhox homeobox family member 2)
- RNF31 (ring finger protein 31)
- SMAD3 (SMAD family member 3)
- SMARCA2 (SWI/SNF related BAF chromatin remodeling complex subunit ATPase 2)
- SPAG8 (sperm associated antigen 8)
- TRIM23 (tripartite motif containing 23)
- UPF2 (UPF2 regulator of nonsense mediated mRNA decay)
- ZBTB32 (zinc finger and BTB domain containing 32)

Gene list: PITX1
paired-like homeodomain 1. This gene encodes a member of the RIEG/PITX homeobox family, which is in the bicoid class of homeodomain proteins. Members of this family are involved in organ development and left-right asymmetry. This protein acts as a transcriptional regulator involved in basal and hormone-regulated activity of prolactin. [provided by RefSeq, Jul 2008] (NCBI Entrez Gene Database, 5307)
Link: http://www.ncbi.nlm.nih.gov/gene/5307
